GO term: histone H4K16 deacetylase activity, NAD-dependent
Species: Macaca mulatta
Database: Gene Ontology annotations
Description: Catalysis of the reaction: histone H4 N6-acetyl-L-lysine (position 16) + NAD+ + H2O = histone H4 L-lysine (position 16) + 2''-O-acetyl-ADP-D-ribose + nicotinamide. This reaction transfers an acetyl group attached to a lysine residue in H4K16 to NAD, producing nicotinamide.
Identifier: GO:0046970
Synonyms: NAD-dependent histone deacetylase activity (H4-K16 specific); NAD-dependent histone H4-K16 deacetylase activity; NAD-dependent histone H4K16 deacetylase activity
Parent terms: is a histone deacetylase activity, NAD-dependent; is a histone H4K deacetylase activity
Aspect: molecular function
Evidence codes: IBA biological aspect of ancestor; IEA electronic annotation

Genes annotated directly (2):
- SIRT1 (sirtuin 1): enables, IEA; IBA
- SIRT2 (sirtuin 2): enables, IEA
